Organism: Homo sapiens
Source: Gene Ontology annotations
Aspect: biological process
Evidence codes: ISS sequence or structural similarity; TAS traceable author statement

Genes annotated directly (2):
- POU6F2 (POU class 6 homeobox 2): involved in, TAS PMID:8601806
- NTF4 (neurotrophin 4): involved in, ISS PMID:10681461

GO term: ganglion mother cell fate determination
The cell fate determination process in which a cell becomes capable of differentiating autonomously into a ganglion mother cell regardless of its environment; upon determination, the cell fate cannot be reversed.
Identifier: GO:0007402
Parent terms: is a cell fate determination
